ZNF134 (zinc finger protein 134)
Homo sapiens, ChEA3 tissue library, prostate

Content: genes co-expressed with the factor in samples of this tissue

Co-expressed genes (300):
ZBTB21, ZFP28, ZNF256, REST, ZNF41, ZBTB34, TLK2, DYRK1A, MED13, NRIP1, CNOT4, RLIM, FRS2, CPEB4, ANKRD17, AP1G1, MTRF1L, ZNF776, ZNF304, FNIP1, KPNA4, EXPH5, FBXO30, ZNF28, AQR,
ZNF805, MTRNR2L6, SCAF8, KDM7A, ZNF616, SOCS6, HIVEP2, ZNF81, ZNF823, ZNF17, USP47, RBAK, ZNF398, CDC40, MORC3, SLC41A2, ZBTB43, CREB1, MTRNR2L8, PLAGL2, SEC24B, APC, HIVEP1, SPTY2D1, C21orf91,
ZNF654, VCPIP1, TMF1, ZNF184, CLOCK, VEZT, NFAT5, ASCC3, TAB2, ZNF175, RAB22A, ZNF260, MED14, THRB, CAB39, SH3D19, MID2, ZNF772, CHIC1, ZNF597, USP9X, AFF4, RPL7P25, RNF111, FRMD3,
TULP4, ZNF561, HDAC8, KLHL15, CYLD, ZNF286A, UTP3, LATS1, PHLPP2, PIK3C2A, ELF1, RESF1, GAREM1, MOSMO, SYNJ1, ARK2N, CCDC6, DIP2B, RP2, PALS1, AIG1P1, CCNC, PRKCI, RPL36AP33, GALNT4,
TXLNG, KLHL11, MTRNR2L12, NCOA3, SRFBP1, RPS6KB1, CHM, ZNF586, ZNF507, VEZF1, OCLN, CDC42SE2, AGO2, MAPK6P3, ZNF701, ZNF468, ZXDB, MAP3K1, SERINC1, CDC37L1, OTUD4, SLK, MTRNR2L10, SHOC2, C3orf52,
BCLAF1, EPC2, PRRC2C, ZNF836, ZSWIM6, BRAP, CLCN3, RNF169, DDX6, RFX7, CTC-432M15.3, UBR1, ZNF510, RBM12, ZMYM5, ROCK2, USP53, ZNF551, BRAF, SLFN5, MTRNR2L1, BLTP3B, FHIP1A, ITGA2, ZNF606,
ZNF749, ZNF451, TRIP11, PDZD8, JTBP1, FAM13B, SIX4, SP3, NIPBL, CLINT1, RP11-255H23.2, RP11-1113L8.6, USP37, TNFRSF21, WAPL, ZNF12, PRR14L, ARID2, ZNF441, CRYBG3, STAM2, CEACAM1, ARHGAP42, ZNF132, NUP50,
BRCC3, MACC1, RCOR1, MBP, BRWD3, FEM1C, MAST4, LARP1B, ERCC6, ZNF407, ZNF254, IFNAR1, CCNT1, ZKSCAN2, MPZL3, ARCN1, ZNF91, TCP11L2, DCUN1D1, APPBP2, ITCH, AC008522.1, NAA25, DUSP16, HELZ,
ZNF416, MAX, VPS4B, RYBP, STX17, ARRDC3, RBM27, CNST, ZNF518B, PPP1R10, WDR7, TXNL4B, WDR44, CTTNBP2NL, SESTD1, ANKRD36C, VWA8, ARHGEF35, RAB21, TRMT5, TPM4, MEX3C, ZXDA, TET2, PRDM4,
PHF3, RAPGEF2, DSC2, SAMD8, ZNF845, N4BP1, GSK3B, ZNF189, PAK2, WDR89, ARHGAP21, PPP2R3A, TMEM170A, RAB9A, UFL1, PPM1D, ZNF217, BIRC3, CHD1, PLEKHA8, PAPOLG, LMO7, SETX, POLR3B, PDE10A,
TBC1D23, IL6ST, FAM47E-STBD1, CDKN2AIP, BACH2, RAPGEF6, ITGB8, TOPORS, USP45, ZNF582, NFKB1, SERTAD2, PLCXD2, TXNL1, ARFGEF1, ATP11B, ZNF782, LIPM, PTPN13, MAP3K2, ZNF658, BMS1P8, RNF38, ALS2, SLX4IP,
XRN1, FBXW10B, LTN1, SLC9A7, FOXO3, CTNND1, GNA13, CMTR2, UBE4A, SLC7A2, ERCC6L2, RP11-640B6.1, SENP5, FABP5P5, JADE3, HMOX1, RANBP2, SYF2P2, ZNF197, ZNF484, OR2A7, SMCO2, ACTR8, CCDC186, BACH1
